cuticle development involved in chitin-based cuticle molting cycle (GO:0042337)
Drosophila melanogaster, FlyEnrichr library GO Biological Process 2018

Set type: genes annotated to a Gene Ontology biological process

Genes (15):
- Cht2 (Chitinase 2)
- CrebA (Cyclic-AMP response element binding protein A)
- Eogt (EGF-domain O-GlcNAc transferase)
- Gld (Glucose dehydrogenase)
- jar (jaguar)
- Lcp1 (Larval cuticle protein 1)
- Lcp2 (Larval cuticle protein 2)
- Lcp3 (Larval cuticle protein 3)
- Lcp65Ab1 (Lcp65Ab1)
- Lcp9 (Larval cuticle protein 9)
- Pu (Punch)
- Sar1 (Secretion-associated Ras-related 1)
- Sec13 (Secretory 13)
- Sec23 (Secretory 23)
- SrpRbeta (Signal recognition particle receptor beta)
